Compound: LORAZEPAM
Species: Homo sapiens
Database: Probes & Drugs

Targets (22):
- GABRA6 (gamma-aminobutyric acid type A receptor subunit alpha6): positive allosteric modulator; drug target
- GABRE (gamma-aminobutyric acid type A receptor subunit epsilon): positive allosteric modulator; drug target
- GABRG1 (gamma-aminobutyric acid type A receptor subunit gamma1): positive allosteric modulator; drug target
- GABRG3 (gamma-aminobutyric acid type A receptor subunit gamma3): positive allosteric modulator; drug target
- GABRP (gamma-aminobutyric acid type A receptor subunit pi): positive allosteric modulator; drug target
- GABRG2 (gamma-aminobutyric acid type A receptor subunit gamma2): positive allosteric modulator; drug target
- GABRB2 (gamma-aminobutyric acid type A receptor subunit beta2): positive allosteric modulator; drug target
- PGR (progesterone receptor): biochemical pActivity 4.58
- FABP1 (fatty acid binding protein 1): biochemical pActivity 4.89
- GPR68 (G protein-coupled receptor 68): allosteric modulator
- GABRA2 (gamma-aminobutyric acid type A receptor subunit alpha2): positive allosteric modulator; drug target
- GABRA3 (gamma-aminobutyric acid type A receptor subunit alpha3): positive allosteric modulator; drug target
- GABRQ (gamma-aminobutyric acid type A receptor subunit theta): positive allosteric modulator; drug target
- LMNA (lamin A/C): biochemical pActivity 4.55
- GABRA1 (gamma-aminobutyric acid type A receptor subunit alpha1): biochemical pActivity 8.13
- GABRB3 (gamma-aminobutyric acid type A receptor subunit beta3): positive allosteric modulator; drug target
- TSPO (translocator protein): modulator
- GABRB1 (gamma-aminobutyric acid type A receptor subunit beta1): positive allosteric modulator; drug target
- GABRD (gamma-aminobutyric acid type A receptor subunit delta): positive allosteric modulator; drug target
- GABRA4 (gamma-aminobutyric acid type A receptor subunit alpha4): positive allosteric modulator; drug target
- GABRA5 (gamma-aminobutyric acid type A receptor subunit alpha5): positive allosteric modulator; drug target
- ADRA1B (adrenoceptor alpha 1B): allosteric modulator
